GO term: vacuole fusion
Species: Dictyostelium discoideum
Database: Gene Ontology annotations
Description: Merging of two or more vacuoles, or of vacuoles and vesicles within a cell to form a single larger vacuole.
Identifier: GO:0097576
Parent terms: is a vacuole organization; is a organelle fusion
Child terms with annotated genes: vacuole fusion, non-autophagic (8); vesicle fusion with vacuole (1)
Aspect: biological process
Evidence codes: IEA electronic annotation

Genes annotated directly (1):
- DDB_G0267590 (GRAM domain-containing protein): involved in, IEA

Further genes annotated to more specific terms (9):
vps39, ykt6, vps11, DDB_G0293712, cnrF, vps41, vps16, vps18, vps33
